Panel: Pancreatic Cancer
Species: Homo sapiens
Database: PanelApp Australia gene panels (green: diagnostic grade; amber: borderline; red: low evidence)
Description: This panel contains genes associated with pancreatic cancer. Further information on the testing criteria for pancreatic cancer can be found at eviQ: https://www.eviq.org.au/cancer-genetics/adult/genetic-testing-using-cancer-gene-panels/3906-pancreatic-cancer-panel-testing Only ‘Green’ genes should be tested and analysed for clinical testing, as they have sufficient peer-reviewed published evidence of association with pancreatic cancer and are clinically actionable for diagnostic and/or predictive genetic testing. Ensure testing includes copy number variant (CNV) analysis, as CNVs contribute to a clinically significant proportion of pathogenic variants associated with familial risk of cancer. This panel has been compared against the Genomics England PanelApp and aligned with any assessments by ClinGen. This panel has been developed under the guidance of experts in cancer genetics (Dr Helen Mar Fan and Dr Nicola Poplawski).
Parent terms: is a Cancer Predisposition

Genes on the panel (12):
- ATM (ATM serine/threonine kinase): green, (monoallelic; Malignant pancreatic neoplasm, MONDO:0009831; ATM-related cancer predisposition, MONDO:0700270)
- BRCA1 (BRCA1 DNA repair associated): green, (monoallelic; Malignant pancreatic neoplasm, MONDO:0009831; BRCA1-related cancer predisposition, MONDO:0700268)
- BRCA2 (BRCA2 DNA repair associated): green, (monoallelic; Malignant pancreatic neoplasm, MONDO:0009831; BRCA2-related cancer predisposition, MONDO:0700269)
- CDKN2A (cyclin dependent kinase inhibitor 2A): green, (monoallelic; Malignant pancreatic neoplasm, MONDO:0009831; Melanoma-pancreatic cancer syndrome, MONDO:0011713)
- EPCAM (epithelial cell adhesion molecule): green, (monoallelic; Malignant pancreatic neoplasm, MONDO:0009831; Lynch syndrome 8, MONDO:0013196)
- MLH1 (mutL homolog 1): green, (both monoallelic and biallelic (but biallelic mutations cause a more severe disease form); Malignant pancreatic neoplasm, MONDO:0009831; Lynch syndrome 2, MONDO:0012249)
- MSH2 (mutS homolog 2): green, (both monoallelic and biallelic (but biallelic mutations cause a more severe disease form); Malignant pancreatic neoplasm, MONDO:0009831; Lynch syndrome 1, MONDO:0007356)
- MSH6 (mutS homolog 6): green, (both monoallelic and biallelic (but biallelic mutations cause a more severe disease form); Malignant pancreatic neoplasm, MONDO:0009831; Lynch syndrome 5, MONDO:0013710)
- PALB2 (partner and localizer of BRCA2): green, (monoallelic; Malignant pancreatic neoplasm, MONDO:0009831; PALB2-related cancer predisposition, MONDO:0700272)
- PMS2 (PMS1 homolog 2, mismatch repair system component): green, (both monoallelic and biallelic (but biallelic mutations cause a more severe disease form); Malignant pancreatic neoplasm, MONDO:0009831; Lynch syndrome 4, MONDO:0013699)
- STK11 (serine/threonine kinase 11): green, (monoallelic; Malignant pancreatic neoplasm, MONDO:0009831; Peutz-Jeghers syndrome, MONDO:0008280)
- TP53 (tumor protein p53): green, (monoallelic; Malignant pancreatic neoplasm, MONDO:0009831; Li-Fraumeni syndrome, MONDO:0018875)
